microRNA set: GO0030173 integral to golgi membrane
Species: Mus musculus
Database: miEAA, miRWalk GO mature

microRNAs (18):
- mmu-let-7b-5p
- mmu-miR-124-3p
- mmu-miR-125b-5p
- mmu-miR-136-5p
- mmu-miR-149-5p
- mmu-miR-155-5p
- mmu-miR-17-5p
- mmu-miR-181a-5p
- mmu-miR-19b-3p
- mmu-miR-24-3p
- mmu-miR-26a-5p
- mmu-miR-301b-3p
- mmu-miR-30e-5p
- mmu-miR-324-3p
- mmu-miR-340-5p
- mmu-miR-362-5p
- mmu-miR-7b-5p
- mmu-miR-9-5p
